# dicarboxylic acid transmembrane transporter activity

Organism: Homo sapiens
Source: Gene Ontology annotations
Aspect: molecular function
Evidence codes: EXP inferred from experiment; IDA direct assay; IEA electronic annotation; TAS traceable author statement

Enables the transfer of dicarboxylic acids from one side of a membrane to the other. A dicarboxylic acid is an organic acid with two COOH groups.

Genes annotated directly (2):
- SLC13A3 (solute carrier family 13 member 3): enables, IDA (has input N-acetyl-L-aspartic acid) PMID:10992006; TAS (occurs in astrocyte of the cerebral cortex; has input N-acetyl-L-aspartic acid) PMID:10992006
- SLC25A10 (solute carrier family 25 member 10): enables, EXP PMID:29211846; TAS PMID:9733776; TAS; IEA

Further genes annotated to more specific terms (58):
- ABCC2 (ATP binding cassette subfamily C member 2)
- GRIA1 (glutamate ionotropic receptor AMPA type subunit 1)
- GRIA2 (glutamate ionotropic receptor AMPA type subunit 2)
- GRIA3 (glutamate ionotropic receptor AMPA type subunit 3)
- GRIA4 (glutamate ionotropic receptor AMPA type subunit 4)
- GRID1 (glutamate ionotropic receptor delta type subunit 1)
- GRID2 (glutamate ionotropic receptor delta type subunit 2)
- GRIK1 (glutamate ionotropic receptor kainate type subunit 1)
- GRIK2 (glutamate ionotropic receptor kainate type subunit 2)
- GRIK3 (glutamate ionotropic receptor kainate type subunit 3)
- GRIK4 (glutamate ionotropic receptor kainate type subunit 4)
- GRIK5 (glutamate ionotropic receptor kainate type subunit 5)
- GRIN1 (glutamate ionotropic receptor NMDA type subunit 1)
- GRIN2A (glutamate ionotropic receptor NMDA type subunit 2A)
- GRIN2B (glutamate ionotropic receptor NMDA type subunit 2B)
- GRIN2C (glutamate ionotropic receptor NMDA type subunit 2C)
- GRIN2D (glutamate ionotropic receptor NMDA type subunit 2D)
- GRIN3A (glutamate ionotropic receptor NMDA type subunit 3A)
- GRIN3B (glutamate ionotropic receptor NMDA type subunit 3B)
- SLC13A2 (solute carrier family 13 member 2)
- SLC13A5 (solute carrier family 13 member 5)
- SLC16A1 (solute carrier family 16 member 1)
- SLC17A6 (solute carrier family 17 member 6)
- SLC17A7 (solute carrier family 17 member 7)
- SLC17A8 (solute carrier family 17 member 8)
- SLC19A1 (solute carrier family 19 member 1)
- SLC19A2 (solute carrier family 19 member 2)
- SLC1A1 (solute carrier family 1 member 1)
- SLC1A2 (solute carrier family 1 member 2)
- SLC1A3 (solute carrier family 1 member 3)
- SLC1A4 (solute carrier family 1 member 4)
- SLC1A5 (solute carrier family 1 member 5)
- SLC1A6 (solute carrier family 1 member 6)
- SLC1A7 (solute carrier family 1 member 7)
- SLC22A6 (solute carrier family 22 member 6)
- SLC22A7 (solute carrier family 22 member 7)
- SLC25A1 (solute carrier family 25 member 1)
- SLC25A11 (solute carrier family 25 member 11)
- SLC25A12 (solute carrier family 25 member 12)
- SLC25A13 (solute carrier family 25 member 13)
- SLC25A18 (solute carrier family 25 member 18)
- SLC25A21 (solute carrier family 25 member 21)
- SLC25A22 (solute carrier family 25 member 22)
- SLC25A32 (solute carrier family 25 member 32)
- SLC26A1 (solute carrier family 26 member 1)
- SLC26A10P (solute carrier family 26 member 10, pseudogene)
- SLC26A2 (solute carrier family 26 member 2)
- SLC26A3 (solute carrier family 26 member 3)
- SLC26A4 (solute carrier family 26 member 4)
- SLC26A5 (solute carrier family 26 member 5)
- SLC26A6 (solute carrier family 26 member 6)
- SLC26A7 (solute carrier family 26 member 7)
- SLC26A8 (solute carrier family 26 member 8)
- SLC26A9 (solute carrier family 26 member 9)
- SLC38A6 (solute carrier family 38 member 6)
- SLC46A1 (solute carrier family 46 member 1)
- SLC7A11 (solute carrier family 7 member 11)
- UCP2 (uncoupling protein 2)

Identifier: GO:0005310
Parent terms: is a carboxylic acid transmembrane transporter activity
Child terms with annotated genes: 3-sulfino-L-alanine: proton, glutamate antiporter activity (2); glutamate-gated receptor activity (18); L-glutamate transmembrane transporter activity (16); folic acid transmembrane transporter activity (4); bilirubin transmembrane transporter activity (1); alpha-ketoglutarate transmembrane transporter activity (6); methotrexate transmembrane transporter activity (2); C4-dicarboxylate transmembrane transporter activity (16); sodium:dicarboxylate symporter activity (8); oxalate transmembrane transporter activity (10)
